Set: lymph
Species: Homo sapiens
Database: Harmonizome dataset TISSUES Curated Tissue Protein Expression Evidence Scores
Description: A clear, watery, sometimes faintly yellowish fluid derived from body tissues that contains white blood cells and circulates throughout the lymphatic system, returning to the venous bloodstream through the thoracic duct. Lymph acts to remove bacteria and certain proteins from the tissues, transport fat from the small intestine, and supply mature lymphocytes to the blood. (BRENDA Tissue and Enzyme Source Ontology, BTO_0000855)
Set type: tissue
Association: protein-tissue associations by integrating evidence from manual literature curation
Measurement: association by literature curation

Genes (557):
ALG11 PTPN7 GAPDH PTPN22 POM121 THAP7 NUS1 CCDC47 SAMD1 EEF2K PYCARD MCM3 TMEM134 OLFML2A NME6 BIRC3 TRIO NGLY1 ARHGAP15 SAMSN1 RPL21 POLD1 ODC1 SIRT7 NOL9
FMNL1 SURF6 GIGYF2 DTX2 WDTC1 PCLAF EIF2A PMPCA CCAR2 GALNT2 SPHK2 NHERF1 PHC1 H2AC15 ATXN7L3 CNOT2 QTRT2 SINHCAF LCK POU2AF1 RMI2 TRIM56 MID1IP1 IDH3A PSMB10
ATG9A UBAC1 ANKRD17 STAMBP ACAP1 MICAL3 CENPM PLCG2 ZBTB32 RGS13 SLC7A5 NT5C2 RPUSD2 SYK TUBA1C ATG3 UROD CEP68 ELK4 H2AC11 PSMD1 ARHGEF18 APTX LAT2 NECAP1
NCF4 TCF25 STAT5B XPOT ZNF593 CALM3 ZFC3H1 NIPAL3 RECQL4 CPNE5 RHBDD1 LCP1 DNAJB2 SLC39A3 TOX RAN DGKG IKZF3 SYT11 ATXN2L FCRLA RPL27A MAPK3 SLC35F2 SP110
ZNF160 YKT6 SLC1A4 HADHA FASTKD1 ANKRD26 DTX3L SPICE1 ZWINT HLA-DMB TPP1 PTPN1 EIF3C NAA50 SERPINA9 MAPRE2 DYNLRB1 TUBB4B GEMIN5 POLK MYRIP YTHDF1 PTDSS1 SEC24D GTF2I
CLPP PTAFR DGKD ZNF43 HLA-DOA ABHD18 ALDH16A1 PRKAR1A ATRIP CR2 STK16 CASP3 EIF4A3 USP8 H2AC13 SF3A1 FUS VAPB NREP SF3A2 PHF20 BCAS4 CEPT1 SRF BLMH
BLOC1S5 HCLS1 TEX19 PPIL1 HDHD5 FAM107B RSPRY1 NCF1 NOD1 ACTR1B PEX1 SHMT1 SREBF2 STARD7 OXR1 CALHM3 XRCC3 CYBB FXR2 PIM3 ATF1 ACAA1 EP400 INTS1 HNRNPM
NLRP11 BLK GPR18 YWHAH ELF1 GNB5 RCOR1 SLC2A5 DUSP7 ALOX5AP APOL6 SNX17 GAMT CCP110 INVS DNAJB4 KCNN3 MINK1 TRIM25 MRPL58 CWC22 SENP3 KCTD3 MS4A1 ALDH2
CIRSR IGSF8 ZNF799 MRS2 YY1 RAB21 TMEM69 ENTREP3 GALNT6 AURKB H2AC16 SLC35F5 C1orf35 NUSAP1 PAG1 RNF41 ZNF318 ARHGAP9 GMFG PHRF1 COQ8B DIS3 TMEM267 NPAT CYB561A3
INTS13 ALG9 NUDT1 SRSF4 FGD2 DTX1 ABHD8 CDC37 CYB5B CDC20 RANBP9 RPLP0 IER2 LSP1 YRDC ESCO1 UBE2G1 DOHH MCM5 KIF23 MTHFD1 NIN NDUFA6 BIK XKR6
NRBF2 MCM10 RNH1 DCAF12 CANX PLEK CXXC5 HEATR1 TMEM131L FBXW11 LTA NPIPB3 DHX30 ADAR AIMP2 CRLF1 ITGAL SPNS3 RSF1 VWCE RACK1 UNC119 SYNGR2 OSBPL9 TBL1X
HLA-F HCK CASP9 AP5S1 DDRGK1 CD84 CEP95 TSC2 CHMP7 CS PVRIG RPS26 GLYR1 SORBS2 MLST8 EIF2S3 B4GALT3 PYCR1 YIPF4 CDV3 FBXL12 CIZ1 ZMYM3 PRRC2A LAX1
KHDC4 CD52 HSP90AB1 PPP6R1 NDUFA8 MAP7D2 ACAP3 NDC80 TARDBP API5 TTYH2 HLA-DQA1 TAGLN2 NADSYN1 ZNF827 LRIG1 BTN2A1 POP4 ZER1 KLC2 SP2 SAPCD2 VKORC1L1 TSR1 ZNF672
SCFD1 EXOSC10 MBD2 PRMT2IP TGFBRAP1 RPS3 MRPL32 HPS3 PASK MAP3K14 CTDSP1 FKBP4 VOPP1 SORD GRB2 AP1S3 ADNP PPP1R8 TRIM65 KIF20B CENPP NCF1C ETF1 TMEM123 EXOC8
UGP2 AK6 AFF3 TMEM231 NBR1 FOXO1 INIP CD53 DTL CTDP1 FCRL3 KIF4A GCDH GTF3C3 CDC123 PITPNB OTUD6B IL6R AP1B1 GSDMD NADK SND1 KAT7 CMPK2 SYCE2
IKZF1 WARS1 RRP7A TCL1A TLR9 TROAP SH3GLB2 FBXW9 LGTN PPA1 TNFSF10 WAS RRM1 ULK4 RFTN1 FLI1 SPTLC2 TMEM243 PTK2B CORO6 RNF187 ANXA11 GYS1 LDLR RBM4B
FTSJ1 TLR10 HNRNPU ZNF808 MFNG PSMA6 DNA2 SLC25A12 PSMD6 CALM1 GBA2 BCAS3 RBM26 PHIP CDC25A BUD31 METAP2 BRWD3 POLR3D MTFP1 MTO1 NUDT4 TP63 TK1 PPP6R2
RIC8A ARL11 MMS19 POU2F1 EIF4A2 NOL12 DOK3 ZSCAN25 TSPO NFE2L3 PDIA3 SYNRG AKT2 RCSD1 ZNF789 RAD50 MTA3 ZRANB3 SMARCA5 CD79B BOP1 GMPPA SLC12A8 MRPL20 U2AF2
CALM2 SS18L1 BEST3 FAM32A CCAR1 IFT140 SGO2 PRPS1 HLA-DPB1 RPL13A TATDN2 POLG H2AC17 DUSP5 SHMT2 ZNF765 MIB2 MAT1A YBX3 ASPM PSD4 GTPBP3 BCL11A KNOP1 BAZ2A
SAMM50 NFKB2 TXNDC8 WDR81 RTN3 RPS10 EIF3CL KCTD5 WDFY4 ZZZ3 INTS11 CCPG1 SLC39A6 DR1 FNIP2 INPP5B SNRPA TRAPPC10 ZFP64 AK3 MRPL47 REPS1 RNASEL PSAT1 LAMP2
GANAB SMARCAL1 EWSR1 HELZ POU2F2 ARHGDIB EIF4EBP3 PANK3 UBA1 BCOR RCC1L RBM19 NAA40 MRPL11 NAA15 LYL1 DERL1 ADORA2A ST6GAL1 TRAF3IP2 MAP1S KCTD7 TRMT2B COPE MCM2
ZBTB22 CHD6 INPP5D CFLAR PNPO WASF2 MAP2 PDCD6IP FERMT3 HIRA NUDT15 UQCRFS1 PGAM1 P2RY8 IL21R ACLY C19orf12 TKT BTN3A3 ZBTB49 UBOX5 KCNMB4 USP2 MICAL1 PHF5A
METTL21A ANP32A CREG1 BRSK1 SNX15 CCDC15 HNRNPA1
